microRNA set: TRADD
Species: Homo sapiens
Database: miEAA, NPInter mature

microRNAs (4):
hsa-miR-10a-3p, hsa-miR-10b-3p, hsa-miR-139-3p, hsa-miR-485-3p
